# Hfe effect on hepcidin production

Organism: Mus musculus
Source: miEAA, miRPathDB WikiPathways mature

microRNAs (2):
- mmu-miR-877-3p
- mmu-miR-122-5p
